Gene list: hsa-miR-549
Species: Homo sapiens
Database: Harmonizome dataset TargetScan Predicted Nonconserved microRNA Targets
Description: microRNA 549a. microRNAs (miRNAs) are short (20-24 nt) non-coding RNAs that are involved in post-transcriptional regulation of gene expression in multicellular organisms by affecting both the stability and translation of mRNAs. miRNAs are transcribed by RNA polymerase II as part of capped and polyadenylated primary transcripts (pri-miRNAs) that can be either protein-coding or non-coding. The primary transcript is cleaved by the Drosha ribonuclease III enzyme to produce an approximately 70-nt stem-loop precursor miRNA (pre-miRNA), which is further cleaved by the cytoplasmic Dicer ribonuclease to generate the mature miRNA and antisense miRNA star (miRNA*) products. The mature miRNA is incorporated into a RNA-induced silencing complex (RISC), which recognizes target mRNAs through imperfect base pairing with the miRNA and most commonly results in translational inhibition or destabilization of the target mRNA. The RefSeq represents the predicted microRNA stem-loop. [provided by RefSeq, Sep 2009] (NCBI Entrez Gene Database, 693132)
Link: http://www.targetscan.org/cgi-bin/targetscan/vert_70/targetscan.cgi?mirg=hsa-miR-549
Set type: microRNA
Association: target gene-microRNA associations predicted using nonconserved miRNA seed sequences
Measurement: association by computational motif search

Genes (269):
TAF9, PNRC2, GSPT1, KIF21B, ADGRA3, EIF5, CCDC117, SLC39A6, DRC11, SOX7, CES5A, SERP1, PPP2R3A, PRMT3, ABCA13, TPRG1L, SLC30A10, VPS37A, SRP72, ZNF681, DNAJC24, IFT25, LUZP2, SLC25A25, RBM7,
SDE2, DYNC1LI1, BCAP31, C1R, SEMA3C, CRYZ, GJA9, CAMSAP1, SETDB2, ISCA1, IAH1, IL26, ITGAV, ANKRD26, SDCBP2, RGS18, HS3ST3A1, PPA1, EAPP, EPPK1, SMC4, MCMDC2, NIPSNAP3B, CDH11, SOX6,
AFAP1L2, ATP1B4, WLS, LAPTM5, ADGRG6, SIM1, IRAK3, TNFAIP8, GOLGA4, NCOR1, ZNF189, TGDS, ELOC, HS3ST4, KIAA0513, ZYG11A, CFAP69, NOAZFP, MAGEA2B, DHX40, RAD51AP1, TDG, TMEM41B, DZIP3, CCDC144A,
ZNF160, ERAP1, RNF125, ZSCAN22, PFDN1, NUDT12, GMNN, TPCN2, FN3KRP, ASB16-AS1, MAGEA2, DIPK2A, CEP135, AIMP2, CFAP97, AHNAK2, SLC8A3, ASXL1, RPS27A, AOX1, STRAP, IGSF3, FASTKD2, VDAC3, BEST2,
ZNF493, LNX1, SLC26A4, PLEKHF2, GPT2, FBXL17, PRUNE2, RNF111, SMCO1, ZFP1, IL31, PKD2L2, DMP1, RPRD1A, DEFB132, CDIN1, PPP1R15B, LAMP5, VPS13D, QKI, CYP2C18, COMMD7, PML, POLR3G, ZNF233,
STK38, FUT4, ABRA, NLE1, DLG2, OCLN, THBS2, FNBP1L, PARG, CBR4, GALNT1, SPRR2F, VPS35L, PPP2R5A, TATDN1, SMOC1, FAM107B, RPSA, ZBTB5, DDX42, PPP2R2C, ZNF543, ATG4B, BAG4, NR4A3,
PANX1, KLHL29, IL17D, SPOPL, CRBN, ZNF708, TRMT61A, NPL, NEK4, CDKN2AIP, UBE2NL, TYW3, CLOCK, PPFIBP1, SIKE1, BEND4, KCNH1, UBR2, MTRFR, LINC02693, PDCD2, USP25, ARL1, PAQR3, OXNAD1,
TMEM237, HHAT, ZZZ3, KRIT1, FAM220A, PNN, ABCA5, MKRN1, B3GNT2, MARF1, CKAP4, TRPV3, LTO1, SRD5A1, KCNMB2, DNAAF10, ZC3H14, GPD1L, RANBP9, SAXO6, NUTM2A, ZNF182, IDS, PTGER2, ARPC5,
DPY19L3, FUT9, ZNF780A, JMJD6, STRN, RIOX2, DENND6A, CYP11B2, AIDA, CYP11B1, VASH2, SOCS2, KCNRG, GALNT14, TRIM9, RAB9A, TRPC5, KIR3DL3, NUDCD3, TRMT10C, OPN3, E2F7, TLE5, ZBTB10, ZNF268,
FNDC7, SLAIN2, PCDHA9, SPINT4, TSPYL1, ZNRF2, SLC22A2, TMEM132B, CD226, ADAT2, ALAS1, ZNF709, ZNF667, MAOB, NRF1, NUAK1, NUBPL, CRPPA, GNG12, CLDN8, AK2, UBE2D3, TGM2, KIR2DS1, SPTLC3,
RBM44, UBE2J1, CARD8, AMER3, F9, SLC39A14, CCNB1, LPGAT1, SPR, ALDH8A1, ZNF501, DHRSX, CD36, TFCP2L1, ZNF22, ZNF28, RNF20, SNRPD1, KLHL7
